# insulin receptor signaling pathway (GO:0008286)

Organism: Rattus norvegicus
Source: miEAA, GO Annotations indirect mature

microRNAs (12):
rno-miR-23b-5p, rno-miR-107-3p, rno-miR-103-3p, rno-miR-320-3p, rno-miR-29a-3p, rno-miR-378a-3p, rno-miR-29c-3p, rno-miR-139-5p, rno-miR-19b-3p, rno-miR-29b-3p, rno-miR-290, rno-miR-30a-5p
